Organism: Homo sapiens
Source: MSigDB 2026.2.Hs, GO biological process

Members (257):
ADH4, GSTO1, GPX3, GSTM3, SLC30A1, MT1B, CYGB, MIR873, LYN, SLC30A10, RAD51, TXNRD1, GCH1, BAX, PXDN, MTARC2, GPX7, ABCG1, CCS, SUCLG1, GABRB1, FBLN5, EDNRA, ADH5, PDZK1,
PTGS1, GSTT1, UGT1A4, SOD1, SLC47A1, MT1X, AQP8, CAT, ALOX5AP, LANCL1, AKR7A2, AKR7L, GSTA5, HBB, MGST1, CD36, MT1H, NEFL, ALAD, MIR495, CPS1, GSTO2, GPX6, GRIA1, CCL4,
TRPA1, TXNRD2, MIR508, SLC17A3, BCL2, SLC7A11, CCL3, LPO, OSCP1, ALB, GPX2, RDH12, SLC30A4, KCNC1, SCN2B, PRKN, SLC39A8, GATD1, CES2, CCNB1, PRDX1, PRKCE, SLC15A2, MB, MT1HL1,
RAB29, GPX8, TP53INP1, SCFD1, AADAC, GPX1, NXN, EHMT1, TPO, MIR133B, BLMH, MIR185, TXNRD3, IPCEF1, CHUK, MT2A, MT1F, PRDX3, SLC22A2, SELENOT, CLYBL, PRDX4, SUCLA2, ABCB1, ATP7A,
ABCG2, APOM, PTPN13, KCNC2, PON3, SCN11A, GSR, ADK, PTGES, HSPA9, MT3, GSTA2, GSTA1, PON2, MIR133A1, MT4, PRKCG, MT1M, TNF, MTARC1, UBA52, MIR326, SELENOS, MIR186, SRD5A1,
LTC4S, GSTZ1, UGT1A7, CERS1, SLC6A14, AKR1B10, CDH1, MT1E, CLIC2, CYP1A1, GPX5, ALDH1A1, NFE2L2, BPHL, PIM1, AKR7A3, PGP, RAB40B, NQO1, MGST2, PRXL2A, DNMT3A, AQP10, KDM5B, HAGH,
CLIC1, GSTM2, MT1G, MT1DP, PXDNL, ABCC5, PRDX6, PRDX2, DHX15, SESN2, EDN1, MIR1-1, SLC67A1, SNN, SLC23A1, FOS, SOD3, DHFRP1, APOE, SLC19A1, DUOX2, SESN1, ESD, CPOX, ATOX1,
MIR9-1, ATP7B, PINK1, TST, ALDH3A1, MPST, PNKD, MIR129-1, SLC29A4, CDK1, UGT2B10, SLC6A4, SLC47A2, SELENOF, GSTK1, MIR34B, DRD2, ASS1, RALBP1, CCL5, AQP9, TTPA, ALDH2, MUC2, MAPDA,
ABCB6, LCN2, GLYAT, RDH11, NOS3, NHERF4, INHBB, PTGS2, EPX, DHFR, GPX4, PCSK1N, AIFM1, PRKCA, AHR, CLDN1, UBIAD1, GSTP1, MPO, BMP7, APOA4, PENK, MAP1B, CP, HTRA2,
KDM6B, AMBP, MDM2, AIFM2, OPRD1, FECH, SRXN1, ADAMTS13, PRDX5, GSTM1, SLC11A1, HBA2, FABP1, ALAS1, ATF4, TRPM6, TXN, MIR451A, HBA1, DHRS2, FIS1, UGT1A10, SOD2, MGST3, SRF,
CES1, PARK7, MT1A, PON1, AUH, AKR1A1, TXNDC2

Gene list: GOBP_RESPONSE_TO_TOXIC_SUBSTANCE
response to toxic substance
Exact source: GO:0009636
